Organism: Homo sapiens
Source: Rat Genome Database disease ontology annotations
Evidence codes: IEP expression pattern

Genes annotated directly (1):
- CCND1 (cyclin D1): severity, IEP PMID:19248223

Disease: pancreatic solid pseudopapillary carcinoma
A pancreatic carcinoma that is characterized by its papillary architecture.
Identifier: DOID:6827
Parent terms: is a pancreatic carcinoma
